GO term: alanyl aminopeptidase activity
Species: Mus musculus
Database: Gene Ontology annotations
Description: Catalysis of the release of an N-terminal amino acid, preferentially alanine, from a wide range of peptides, amides and arylamides.
Identifier: GO:0016285
Synonyms: cytosol alanyl aminopeptidase activity
Parent terms: is a aminopeptidase activity
Aspect: molecular function
Evidence codes: EXP inferred from experiment; IEA electronic annotation; ISO sequence orthology

Genes annotated directly (2):
- Anpep (alanyl aminopeptidase, membrane): enables, EXP PMID:8691132; IEA; ISO
- Npepps (aminopeptidase puromycin sensitive): enables, IEA
